# interneuron migration (GO:1904936)

Organism: Caenorhabditis elegans
Source: WormEnrichr library GO Biological Process AutoRIF
Set type: genes linked to the term through PubMed papers that mention both

Genes (26):
aha-1, ahr-1, alr-1, casy-1, eat-4, egl-19, enu-3.1, F46C5.9, fsn-1, gcy-32, glc-3, lin-11, nlg-1, npr-1, sax-3, skn-1, spon-1, ttx-3, unc-129, unc-2, unc-40, unc-43, unc-5, unc-6, unc-86,
vglu-2
